Organism: Homo sapiens
Source: Harmonizome dataset GeneRIF Biological Term Annotations
Set type: biological term
Association: gene-biological term associations from literature-supported statements describing functions of genes
Measurement: association by literature curation

Genes (826):
CFTR, ATR, ARID1A, ANO1, SLC26A4, MAGI3, STS, MEFV, CD46, ANG, PTK2B, BGLAP, AVPR2, NUP62, RABGEF1, VPS4B, MBNL1, TMEM106B, ANXA2, TAS1R3, MSH2, MSH5, SEPTIN8, MVP, CXCR4,
SSH1, HPSE, HGF, PROK1, CCND1, DIO2, PRKCI, NTF4, SLC22A5, EGF, TRIM22, PPP1CA, TAGLN2, CPT1A, SLC2A5, TRPC1, LRG1, BEST1, TRPM1, UFD1, LGALS3, SLC18A1, COL23A1, CREM, BMPR1B,
TMBIM4, NMNAT1, TGFB1, CSF2, PTPRF, MC2R, MT-CO2, PLXNB2, MSMB, AKT1, SMPX, EPHA2, SLC24A5, ZYX, F2RL1, SLC35A1, REG3A, TFF2, WNT5A, PTPN2, CDH23, CD34, PDE2A, TLR9, ELANE,
ARMC10, SRPX, EPHB4, CDKL5, SLCO1A2, MMP2, STAT2, CYBA, PAK4, PNPT1, SCN5A, RAF1, NMNAT2, VEGFA, U2AF2, SPHK1, CYP4F2, NPR1, XRCC6, CDK1, ESX1, SMARCA4, MKI67, AGRN, CASP9,
IPMK, TRAF6, TRPM2, SEPTIN12, USF1, NPM1, SLC7A2, NAT2, SETMAR, SF3B4, SHANK1, TP63, FABP7, GRAMD4, CRLS1, UBR5, ABCC5, SORBS2, KLK11, FLG, ATP6AP2, MARCHF5, PADI4, PTAFR, THBS1,
CNIH1, FAAH, AGXT, MTCH1, RALB, CAV1, COL2A1, COL7A1, CDH1, ATP2B4, CIZ1, CCR4, PDE4A, CYB5R3, IL6, IL33, SCARB1, EGFR, BEX2, PREP, CASP8AP2, NPPA, ABCA4, CCL3, XRCC5,
PPP1R2, XPC, COL6A5, CEP250, SPRYD4, IL2RG, ENDOV, TLR7, NTN1, SLC30A4, DCN, CRP, MMP1, KCNN4, GRN, ACKR3, PDGFD, OPA1, RAB35, RGL2, GJC3, ULBP2, WWOX, CXCL10, GDNF,
SLC40A1, IL1RN, SFTPD, BCR, FGF10, SLC8A1, KIF23, CLN5, EZR, TNFSF18, PRM1, LGALS7, BMI1, CBX1, FOXL2, CGN, TRA2A, MMP9, LAMA3, PDGFRB, MDK, ANGPT1, LNPEP, ABCB9, APOC2,
PKD1, ITGAV, DNAJC10, CALR3, NDUFA8, STAT5A, BIRC2, PRKCB, NDUFB7, GRIA2, TPP2, PIKFYVE, NPHS1, SLC18A2, FGFR2, WIF1, BRINP3, DNMT3A, AZU1, SLC11A2, SLC22A4, DDB2, HSPA9, AREG, SIRT1,
RPS6, TRPC6, ACE2, HGS, TNFSF10, TFR2, RGS16, SLC67A1-AS, SMC1A, ADAM19, IGF2, STIM1, IGFBP1, SCNN1A, HSPB7, TJP1, IRS4, PTTG1, PHB1, DNAJC2, CRYAB, B9D2, IGH, MAPK3, HIF1A,
SMAD2, TRAP1, BCL2L10, SLC13A4, NDUFS5, BBS4, PLAU, RANGRF, C4B, AMFR, TGFBR3, FH, CNP, CAMK2B, PPP1R9B, TPM4, GPBAR1, TGM2, GSTT1, BMPR1A, CTNNB1, EPOR, TRIM28, ENG, APCS,
TPH1, SLC41A1, GUCY2D, TTN, HSPB2, USH1C, F3, INCENP, FOXP3, RAMP1, ITGB5, AURKB, NHERF1, CNOT2, PLAC1, ID1, BIK, SLC31A2, ABCB6, PRKD1, CCL5, NHERF2, RHOA, HID1, SLC19A1,
SLC29A2, SMARCB1, MAP1LC3A, ATAD5, CKAP4, NR5A2, SLC2A1, FUT5, CAMP, C5AR2, ABCA3, NES, MAPK7, MIR185, HLA-DQB1, NTRK1, DTNA, MYCBP, NPHP4, MDM2, TNFRSF18, NCOA4, LEPR, TRPM6, HTR7,
SLC7A1, GRIN1, CLIC1, SLC5A5, RPA1, NFATC3, CFH, IRS1, B4GALT1, PDCD10, RNH1, EDNRA, GET4, DAPK1, GGNBP2, CDKN2A, PAPPA, POU5F1, SEPTIN4, ITGB3, TFF3, HEPACAM, PARP1, AURKA, ASF1A,
CPT1C, DGKA, H1-8, ARHGDIA, SULT2B1, SYT7, EDN1, IRF4, PROX1, UBL4A, NOD2, CXCL9, TOP3B, LAPTM4B, PLXNB1, IL15RA, TMEM243, PDCD6IP, KCNN3, CTSV, FGG, EIF3E, CRISP3, MLLT10, SRSF2,
EIF3G, ABCA1, CGAS, SPDEF, PELO, ZCCHC17, TACC1, ADCY9, ALK, WASF1, LCK, PTX3, TAGLN, F12, FAM3B, CTTN, ABCC1, CDKN1B, PTEN, PTGS2, TERT, NEK2, CHODL, MACC1, SLC29A1,
SOD1, HBZ, BICD1, EPB41L2, LMTK2, VCP, MME, BAIAP2, ITGA3, DFNB45, UNC5B, PRM2, TNFRSF4, DUSP6, HABP4, DDHD2, SELE, CD44, TFF1, GPX4, ATP7B, PANK2, RPA4, BACE1, RNF123,
BCAP31, FLI1, PPP1CB, PROM1, HTT, PKP4, CHMP1A, FOS, FRS2, CASP8, KCNJ8, ERG, COL18A1, DUSP5, PPP1R13L, ARL4A, SNCA, NGFR, DEFB4A, SPAG5, PRKN, MLC1, GJB1, GNRHR, ADIPOQ,
MYO1A, PIK3CG, CETN2, KPNB1, GOLM1, PANX1, FASTKD2, EPC1, CASP3, SNX5, TNF, NPHP1, ATP5MK, DMD, SPATS2L, NOD1, GLUL, ADCY10, POU5F1B, ARRB2, ZFP36, MYO3A, QSOX1, LIN54, WFDC2,
APOL1, ARHGEF2, NOL3, PHOX2A, AGXT2, CIAPIN1, PHB2, LYPLA1, RNU1-4, COL1A1, NADK2, HTR2C, GSTM1, NFATC4, EPS15, ASPM, ELN, VDR, DLX3, KLK3, RUNX1, SMURF1, STAU2, STOM, GBP5,
FBXO16, EWSR1, MRE11, FKBP14, ESRRB, LDLR, AGT, DUOX2, GNAS, TRPM8, C4BPB, HDAC11, ADGRB1, PPFIA1, SLC23A1, ATM, SQSTM1, SLPI, PKD2, MMP8, BRAF, UTP3, LMNA, TNNI1, SIRT3,
ATP1B2, CC2D1A, CTNNA3, PICALM, AKAP9, RBL2, PTPRZ1, ZBED4, GPX3, VWF, ADAMTS13, MIR107, GSK3B, TLR8, MS4A1, ANO6, AIFM1, NOS2, MIR29B1, PTPN11, KEAP1, C1QB, TRIM5, AAAS, ERBB2,
SLC36A1, GJB2, GMNN, AICDA, MRPL41, PAX6, LAT, NUDT16, GP1BA, DVL1, VPS4A, HDAC6, KCNH2, SLC30A5, ASAH2, TRA2B, KRIT1, SUMO1, SCARB2, FGFR1, EOLA1, MYOCD, HMGB1, U2AF1, H2AX,
PHF6, HAX1, ERBB3, ESR2, NOX4, CDC6, KDM2A, MTNR1B, RBM8A, TIAM1, HRH3, NCK1, LYN, CMTM2, ADRA1B, SMPD2, FABP5, CDH2, FOLR1, SLC26A2, TRIM21, TP53, GRK5, TEKT1, FXN,
PDGFB, NCOA6, SMAD7, AQP10, TMPRSS11B, SBDS, PLCB2, GRM5, MTDH, TXLNA, SFTPA1, NFKB1, C1QA, UGDH, DFFB, ACD, MACF1, AP1AR, SHBG, APOE, MRTFA, TAP1, NSDHL, PELP1, E2F1,
EPCAM, NMNAT3, ANKRD2, DNMT3B, DSG4, DNM1L, CYB5R4, TBL1X, TLR3, GJA1, ATN1, TSG101, THAP1, SCT, S100B, BIRC7, DES, ICAM1, TIMP3, APOA1, AZGP1, KLF4, GSN, IDI2, NOS1AP,
STAT3, IL2RB, TAS2R46, KPNA2, RET, TP53BP1, AQP4, TMPRSS2, KCNMA1, PTGS1, MUC1, GRB10, RIF1, MAP2K1, NYX, IFI27, BRIP1, SLC2A9, PLA2G2A, IL4, CSRP3, PRSS3, SLC2A4, CNR2, MSH6,
ATP1A4, ABCC3, STX8, DUSP1, GBA2, S1PR1, SLC9A6, PPID, ITPRID2, ARHGEF6, ROGDI, CXCL8, F2R, COMMD1, KRT5, STMN1, SRD5A2, KIF2C, POMP, PITPNM1, AR, CFL1, CD226, TERF2, ALS2,
CTSB, MET, GPER1, PDCD5, SUOX, RETN, SLC7A3, CENPE, MDGA1, SLC46A1, CACNA1C, LAMA1, KDR, FAS, CNR1, RCN2, ATD, SPESP1, CAPN2, SIRT7, KANK1, CDC42, RNF5, RIC3, MIR134,
CD36, HSPA5, SRC, TNFSF11, RAPGEF3, PRDX3, SCN2A, BAG6, PAK1, CACNA1A, GABRG2, LRRC8A, CHI3L1, IL10, MAPT, FLT1, APP, DFFA, SP1, DEFB103B, PIP5K1A, EPO, PLK1, CADM1, UMOD,
ARID3A, ADD1, SOX3, CCL21, SLC19A2, CHGA, BDKRB2, SLC51B, NR3C1, CCN2, INSR, HTR4, ABCG1, FASN, DSG1, P4HB, GRK2, CXCR1, CCM2, SLC26A8, RNF152, ESR1, OTX2, DUOX1, SP3,
P2RY2, ACAP1, TOR1A, APEX1, AGER, MEST, ST14, PPARG, GABRA3, LGALS13, CCNB1, CCR2, SLC9A5, ALPL, MRAP, SLCO1B3, ABCG2, GAD1, NR4A2, FAT2, DIS3, RUNX1T1, BCL2, HJV, GNL3,
SAA1, MYG1, APLN, BBS2, TRPC3, INF2, SLC2A12, MYCN, C3, PPARA, DRD1, DISC1, MAP3K2, IL22, S100A4, AIRE, DCC, OSMR, CNGB1, GJC2, MUSK, AQP1, GABRB3, PCM1, YIPF5,
VSNL1

Set: localized
